# negative regulation of NLRP3 inflammasome complex assembly (GO:1900226)

Organism: Mus musculus
Source: miEAA, GO Annotations indirect mature

microRNAs (23):
- mmu-miR-1195
- mmu-miR-1199-5p
- mmu-miR-139-5p
- mmu-miR-145a-5p
- mmu-miR-149-5p
- mmu-miR-155-5p
- mmu-miR-15a-5p
- mmu-miR-24-3p
- mmu-miR-297a-5p
- mmu-miR-3082-5p
- mmu-miR-3089-5p
- mmu-miR-3473c
- mmu-miR-34a-5p
- mmu-miR-363-5p
- mmu-miR-425-5p
- mmu-miR-448-5p
- mmu-miR-5135
- mmu-miR-665-3p
- mmu-miR-759
- mmu-miR-804
- mmu-miR-876-5p
- mmu-miR-883a-3p
- mmu-miR-883b-3p
